Organism: Homo sapiens
Source: Harmonizome dataset Pathway Commons Protein-Protein Interactions
Set type: interacting protein
Association: protein-protein associations from low-throughput or high-throughput protein-protein interaction data
Measurement: association by data aggregation

Genes (784):
ABI1, ABR, ACAP2, ACOT11, ACSF2, ACTB, ACTG1, ACTN1, ACTN4, ACVR1B, ACVR2B, ADAM10, ADRM1, AGK, AHNAK, AIDA, AKT1S1, ANAPC7, ANKFY1, ANKRD11, ANP32B, ANXA1, ANXA11, ANXA2, ANXA3,
ANXA4, ANXA5, ANXA6, ANXA7, ANXA9, AP1G1, AP1M2, AP1S1, AP2A1, AP2A2, AP2B1, AP2M1, AP3B1, AP3D1, AP3M1, AP3S1, APEX1, APP, APPL2, ARAF, ARAP1, ARAP3, ARCN1, ARF1, ARF4,
ARF6, ARFGEF1, ARFGEF2, ARFIP2, ARFRP1, ARHGAP1, ARHGAP17, ARHGAP18, ARHGAP35, ARHGAP8, ARHGDIB, ARHGEF1, ARHGEF10L, ARHGEF2, ARHGEF26, ARL1, ARL15, ARL2, ARL5A, ARL6IP1, ARL8A, ARL8B, ASAH1, ASPSCR1, ATG3,
ATG5, ATG7, ATM, ATP6V0C, ATP6V0D1, ATP6V1A, ATP6V1B2, ATP6V1C1, ATP6V1C2, ATP6V1D, ATP6V1E1, ATP6V1G1, ATP6V1H, ATR, ATXN7, AXIN1, BAIAP2, BAZ1A, BAZ1B, BCAP29, BCAP31, BCCIP, BET1, BIN1, BLOC1S1,
BLOC1S2, BLOC1S4, BLOC1S5, BLOC1S6, BNIP1, C11ORF48, CAB39, CACYBP, CADPS2, CALM1, CALR, CAND1, CANX, CAPZA1, CAPZA2, CASK, CASP10, CCDC50, CCND1, CD46, CD9, CDC23, CDC42, CDC42BPB, CDC42BPG,
CDC42SE2, CDC5L, CDH1, CDIPT, CDK1, CDK11A, CDK4, CDK5, CENPV, CFL1, CHD3, CHD4, CHEK1, CHMP1A, CHMP1B, CHMP2A, CHMP5, CHMP6, CHP1, CIB1, CISD2, CKAP5, CLASP2, CLCN7, CLN5,
CLPB, CLTA, CLTC, CNN2, CNPY3, COG3, COG4, COG5, COMMD3, COMMD5, COPB1, COPB2, COPE, COPG1, COPZ1, CPLX1, CPNE1, CPNE3, CSE1L, CSK, CSNK1A1, CSNK1D, CSNK2A2, CTNNB1, CTNND1,
CTSA, CTTN, CUX1, CYFIP1, DCTN1, DCTN2, DCTN3, DGKK, DGKQ, DIAPH1, DIDO1, DNAJC13, DNM1L, DNM2, DNMBP, DOCK1, DOCK5, DOCK6, DOP1B, DST, DTNBP1, DUSP3, DYNC1H1, DYNC1I2, DYNC1LI1,
DYNC1LI2, DYNLL1, DYNLRB1, ECSIT, EGFR, EHD1, EHD4, EIF2B1, EIF2B2, EIF2B3, EIF2B4, EIF2B5, EIF2D, ELMO3, ENO1, EPB41L2, EPB41L5, EPHA2, EPHB2, EPS8, EPS8L2, EPS8L3, ERBB3, ERBIN, ERGIC1,
ERGIC2, ERGIC3, ERLIN1, ERLIN2, EXOC1, EXOC2, EXOC3, EXOC4, EXOC5, EXOC6, EXOC7, EXOC8, EXPH5, EZR, F2R, FCSK, FERMT1, FGD3, FGD4, FIG4, FLII, FLNA, FLNB, FLNC, FLOT1,
FNBP1L, FNTA, FRMPD3, GAA, GADD45GIP1, GALC, GAPDH, GAPVD1, GARS1, GBA1, GBF1, GDI2, GIGYF2, GLYR1, GM2A, GNA11, GNAI1, GNAI2, GNAI3, GNAQ, GNAS, GNB1, GOLGA7, GOLIM4, GOLPH3,
GOLPH3L, GOLT1B, GOPC, GOSR1, GOSR2, GPA33, GPRC5A, GRB2, GRIPAP1, GRTP1, GSK3B, GSPT2, GTPBP1, HAUS1, HAUS3, HAX1, HCFC1, HGS, HIP1, HIP1R, HLA-B, HLA-C, HNF4A, HOOK1, HOOK2,
HSPA1B, HTT, IFRD1, ILK, ILKAP, INSR, IPCEF1, IPO5, IQGAP1, IQGAP2, IQGAP3, IRF9, IST1, ITPK1, JAK1, JUP, KHDRBS1, KIF11, KIF1A, KIF20B, KIF2A, KIF4A, KIF5B, KIFC1, KLC1,
KLC2, KLC4, KNTC1, KPNB1, LAMP1, LAMP2, LAMTOR3, LANCL1, LASP1, LDHA, LDHB, LEMD3, LEPR, LGALS4, LGMN, LGR5, LIN7C, LMO7, LRBA, LRCH4, LRP10, LSG1, LYN, MAD2L1, MAP1S,
MAP2K2, MAP2K3, MAP2K4, MAPK1, MAPK13, MAPK14, MAPK3, MAPK7, MAPK8, MAPK8IP3, MAPKAPK2, MAPKAPK3, MAPRE1, MARK2, MAT2B, MCM2, MOB1B, MON2, MOSPD2, MSN, MTOR, MVB12A, MVP, MX1, MYH14,
MYH9, MYL6, MYL6B, MYO6, MYO7B, MYOF, NAAA, NAGLU, NAPA, NAPG, NASP, NCAPG, NCSTN, NEDD1, NEK6, NEK9, NEU1, NF1, NF2, NIBAN2, NKIRAS2, NRAS, NRBP1, NRF1, NSF,
NSMCE3, NUDC, NUP50, OSBP, OSBPL10, OSBPL11, OSBPL3, OSBPL8, OXSR1, PACSIN2, PCNA, PCTP, PCYOX1, PDCD10, PDCD4, PDCD6, PDCD6IP, PDGFRB, PDS5A, PDS5B, PDZD8, PGAM5, PHB1, PHB2, PHGDH,
PHLDA2, PHLDA3, PICK1, PIK3C2B, PIK3R1, PIK3R4, PIN1, PITPNA, PITPNB, PITPNM1, PKM, PKN2, PLA2G4A, PLA2G4B, PLAA, PLCB3, PLEC, PLEK2, PLEKHA1, PLEKHA2, PLEKHA5, PLEKHA7, PLEKHF2, PLEKHG3, PLEKHH1,
PLIN3, PLS1, PMF1, PPL, PPM1A, PPM1B, PPP1CA, PPP1CB, PPP1R7, PPP1R9B, PPP2CA, PPP2R1A, PPP2R1B, PPP2R2A, PPP4R3A, PPP5C, PPT1, PRAF2, PRKAA1, PRKAB1, PRKAG1, PRKAR2A, PRKCD, PRKDC, PSAP,
PSEN1, PTK2, PTK2B, PTP4A1, PTPN1, PTPN6, PTPN9, RAB10, RAB11A, RAB11B, RAB13, RAB14, RAB15, RAB17, RAB18, RAB19, RAB1A, RAB1B, RAB20, RAB21, RAB23, RAB25, RAB2A, RAB33B, RAB35,
RAB3GAP1, RAB3GAP2, RAB43, RAB5A, RAB5B, RAB5C, RAB6A, RAB7A, RAB8A, RAB9A, RABAC1, RABEP1, RABL2A, RABL3, RABL6, RAC1, RAC2, RACGAP1, RACK1, RALA, RALB, RAN, RANBP1, RANBP17, RANGAP1,
RAP1A, RAP1GDS1, RAP2B, RAPGEF4, RASL11A, RB1, RBX1, RCC2, RDX, REEP6, REPS1, RHEB, RHOA, RHOF, RHOG, RHOT1, RHOT2, RIC8A, RIF1, RIGI, RIMS1, RIN1, RINT1, RMND1, ROCK1,
RPS6KA1, RPS6KA3, RPS6KA4, RPS6KA5, RRAS, RRAS2, RSF1, RSU1, RTN3, RUFY1, SACM1L, SAR1A, SART3, SCAMP1, SCAMP2, SCAMP3, SCAMP4, SCARB2, SCFD1, SCFD2, SCP2, SCYL1, SDF4, SEC22B, SEC23A,
SEC31A, SEC61A1, SEC61B, SEC61G, SEL1L, SELENBP1, SEPTIN10, SEPTIN11, SEPTIN14, SEPTIN2, SEPTIN7, SEPTIN8, SEPTIN9, SET, SETD3, SFT2D2, SFT2D3, SGK3, SH2D3A, SH3BP1, SH3GL2, SH3GLB1, SH3GLB2, SHB, SHD,
SHMT2, SIGMAR1, SKP1, SLC25A33, SLC30A9, SMAD2, SMAD4, SMC1A, SMC2, SMC3, SMC4, SNAP23, SNAP29, SNAPIN, SNF8, SNPH, SNTB2, SNX12, SNX13, SNX14, SNX15, SNX17, SNX2, SNX27, SNX3,
SNX32, SNX4, SNX5, SNX6, SNX7, SNX8, SNX9, SPC25, SPECC1L, SPTAN1, SPTBN1, SRP14, SRP68, SRP72, STAG1, STAM, STAMBPL1, STARD10, STARD5, STARD7, STAT1, STAT3, STAT5A, STAT5B, STAT6,
STEAP3, STIP1, STK38, STK39, STOML2, STX12, STX16, STX17, STX18, STX3, STX4, STX5, STX7, STXBP2, STXBP3, SWAP70, SYK, SYNE2, SYNJ2BP, TAF1, TAGLN2, TAOK1, TAOK3, TAP1, TAP2,
TBC1D1, TBC1D10B, TBC1D15, TBC1D17, TBC1D4, TBC1D9B, TEC, TELO2, TFRC, TGFBRAP1, TJP1, TJP2, TK1, TKFC, TLN1, TLN2, TM9SF1, TMED1, TMED10, TNFAIP8, TNK1, TNPO1, TOM1, TP53BP2, TPM3,
TPX2, TRAPPC3, TRAPPC4, TRAPPC5, TRIM24, TRIM28, TRRAP, TSC1, TSG101, TTC19, TTI1, TUBGCP2, TXLNA, TXLNG, UBC, UBE2O, UBQLN1, UBQLN2, UBXN1, UCHL3, UFD1, UGDH, UHRF1, ULK3, UNC93B1,
URGCP, USE1, USH1C, USO1, USP8, USP9X, VAC14, VAMP3, VAMP7, VAMP8, VAPA, VAPB, VASP, VAV2, VIPAS39, VPS11, VPS16, VPS18, VPS25, VPS26A, VPS28, VPS29, VPS33A, VPS33B, VPS35,
VPS36, VPS37B, VPS39, VPS45, VPS4A, VPS4B, VPS51, VPS52, VRK1, VSNL1, VTA1, VTI1A, WASF2, WASH2P, WASHC2A, WASHC4, WASHC5, WASL, WDFY1, WDFY3, WLS, WNK1, XPO1, XPO4, XPO5,
XPO7, XPOT, YIF1A, YKT6, ZFPL1, ZFYVE1, ZW10, ZWILCH, ZWINT

Gene list: SNX1
sorting nexin 1. This gene encodes a member of the sorting nexin family. Members of this family contain a phox (PX) domain, which is a phosphoinositide binding domain, and are involved in intracellular trafficking. This endosomal protein regulates the cell-surface expression of epidermal growth factor receptor. This protein also has a role in sorting protease-activated receptor-1 from early endosomes to lysosomes. This protein may form oligomeric complexes with family members. This gene results in three transcript variants encoding distinct isoforms. [provided by RefSeq, Jul 2008] (NCBI Entrez Gene Database, 6642)
Link: http://www.ncbi.nlm.nih.gov/gene/6642
